# negative regulation of regulatory ncRNA-mediated heterochromatin formation

Organism: Canis lupus familiaris
Source: Gene Ontology annotations
Aspect: biological process
Evidence codes: IBA biological aspect of ancestor

Any process that decreases the frequency, rate or extent of non-coding RNA-mediated heterochromatin formation.

Genes annotated directly (2):
- ERI1 (exoribonuclease 1): involved in, IBA
- ERI2 (ERI1 exoribonuclease family member 2): involved in, IBA

Identifier: GO:0060906
Synonyms: negative regulation of ncRNA-mediated heterochromatin formation; negative regulation of RNAi-mediated heterochromatin assembly
Parent terms: is a regulation of regulatory ncRNA-mediated heterochromatin formation; is a negative regulation of heterochromatin formation; is a negative regulation of gene silencing by regulatory ncRNA
Regulates: negatively regulates regulatory ncRNA-mediated heterochromatin formation
